# urate catabolic process

Organism: Sus scrofa
Source: Gene Ontology annotations
Aspect: biological process
Evidence codes: IBA biological aspect of ancestor; IEA electronic annotation

The chemical reactions and pathways resulting in the breakdown of urate, the anion of uric acid, 2,6,8-trioxypurine.

Genes annotated directly (2):
- UOX (urate oxidase): involved in, IBA; IEA
- URAD (ureidoimidazoline (2-oxo-4-hydroxy-4-carboxy-5-) decarboxylase): involved in, IEA

Identifier: GO:0019628
Synonyms: urate breakdown; urate catabolism; urate degradation; uric acid catabolic process
Parent terms: is a small molecule catabolic process; is a urate metabolic process; is a purine-containing compound catabolic process
